# congenital stationary night blindness 1A

Organism: Xenopus tropicalis
Source: Alliance of Genome Resources disease annotations
Evidence codes: IEA electronic annotation

A congenital stationary night blindness that has material basis in mutation in the NYX gene on chromosome Xp11.4.

Associated genes (1):
- nyx (nyctalopin): implicated via orthology, IEA based on NYX (Hsa), Nyx (Mmu), nyx (Dre)

Identifier: DOID:0110870
Synonyms: congenital stationary night blindness 1A, X-linked; congenital stationary night blindness, type 1A; congenital stationary night blindness, with myopia; CSNB1A; CSNB, complete, X-linked; myopia-night blindness
Parent terms: is a congenital stationary night blindness; is a X-linked recessive disease
